Organism: Homo sapiens
Source: Enrichr library DisGeNET
Set type: genes associated with a disease
Resource: https://www.disgenet.org

Genes (19):
MATN3, MMRN1, CANX, COL10A1, COL9A1, DMD, CALM1, COL9A2, CALM2, ACAN, COL9A3, DCN, EPHA3, P4HB, SPARC, FGFR3, SCN8A, CALM3, COMP

Set: Pseudoachondroplasia
